Gene list: chat
Species: Homo sapiens
Database: Harmonizome dataset GeneRIF Biological Term Annotations
Description: choline O-acetyltransferase. This gene encodes an enzyme which catalyzes the biosynthesis of the neurotransmitter acetylcholine. This gene product is a characteristic feature of cholinergic neurons, and changes in these neurons may explain some of the symptoms of Alzheimer's disease. Polymorphisms in this gene have been associated with Alzheimer's disease and mild cognitive impairment. Mutations in this gene are associated with congenital myasthenic syndrome associated with episodic apnea. Multiple transcript variants encoding different isoforms have been found for this gene, and some of these variants have been shown to encode more than one isoform. [provided by RefSeq, May 2010] (NCBI Entrez Gene Database, 1103)
Set type: biological term
Association: gene-biological term associations from literature-supported statements describing functions of genes
Measurement: association by literature curation

Genes (12):
- ACHE (acetylcholinesterase (Yt blood group))
- BCHE (butyrylcholinesterase)
- CALB2 (calbindin 2)
- CHAT (choline O-acetyltransferase)
- CHRNA2 (cholinergic receptor nicotinic alpha 2 subunit)
- CHRNA5 (cholinergic receptor nicotinic alpha 5 subunit)
- KIFAP3 (kinesin associated protein 3)
- MTHFR (methylenetetrahydrofolate reductase)
- SLC18A3 (solute carrier family 18 member A3)
- SLC5A7 (solute carrier family 5 member 7)
- SOD1 (superoxide dismutase 1)
- TERT (telomerase reverse transcriptase)
